MR1
Homo sapiens, miEAA, miRTarBase mature

microRNAs (3):
hsa-miR-375-3p, hsa-miR-4795-3p, hsa-miR-126-5p
